Disease: disorder of sexual development
Species: Saccharomyces cerevisiae S288C
Database: Alliance of Genome Resources disease annotations
Description: A gonadal disease that is characterized by atypical development of chromosomal, gonadal, or anatomic sex.
Identifier: DOID:1923
Synonyms: ambiguous genitalia; disorder of sexual differentiation; Disorders of Sex Development; disorders of sexual development; genital ambiguities; Genital Ambiguity
Parent terms: is a gonadal disease; is a Urogenital Abnormalities
Child terms with annotated genes: methemoglobinemia and ambiguous genitalia (1); cryptorchidism (7); hyperandrogenism (2); gynecomastia (4); gonadal dysgenesis (14); pseudohermaphroditism (2); androgen insensitivity syndrome (1); Adrenogenital Syndrome (5); 46, XY Disorders of Sex Development (12); 46, XX Disorders of Sex Development (4)
Evidence codes: IEA electronic annotation

Associated genes (1):
- IFA38 (ketoreductase): implicated via orthology, IEA based on HSD17B3 (Hsa)

Further genes annotated to more specific terms (31):
- CYB5 (Cyb5p)
- NAM2 (leucine--tRNA ligase NAM2)
- JHD2 (histone demethylase)
- HOS1 (histone deacetylase)
- VPS75 (Vps75p)
- NRE1 (sepiapterin reductase family protein)
- LAS1 (rRNA-processing protein LAS1)
- IRC24 (sepiapterin reductase family protein IRC24)
- HOP2 (Hop2p)
- POL2 (DNA polymerase epsilon catalytic subunit)
- GCY1 (glycerol 2-dehydrogenase (NADP(+)) GCY1)
- ERV1 (flavin-linked sulfhydryl oxidase)
- HSF1 (stress-responsive transcription factor HSF1)
- FOX2 (bifunctional hydroxyacyl-CoA dehydrogenase/enoyl-CoA hydratase FOX2)
- ECM5 (Ecm5p)
- ECM16 (ATP-dependent RNA helicase ECM16)
- GUP2 (putative O-acyltransferase)
- NCP1 (NADPH--hemoprotein reductase)
- HTS1 (histidine--tRNA ligase)
- PEP4 (proteinase A)
- GAT1 (Gat1p)
- NUP84 (Nup84p)
- GZF3 (Gzf3p)
- YJR096W (aldo-keto reductase superfamily protein)
- PHO8 (alkaline phosphatase PHO8)
- GRE3 (trifunctional aldehyde reductase/xylose reductase/glucose 1-dehydrogenase (NADP(+)))
- CDC15 (serine/threonine protein kinase CDC15)
- YPR1 (trifunctional aldehyde reductase/carbonyl reductase (NADPH)/glucose 1-dehydrogenase (NADP(+)) YPR1)
- RSM23 (mitochondrial 37S ribosomal protein mS29 RSM23)
- GUP1 (O-acyltransferase)
- SAS3 (histone acetyltransferase)
